Organism: Bos taurus
Source: Gene Ontology annotations
Aspect: molecular function
Evidence codes: EXP inferred from experiment; IBA biological aspect of ancestor; IDA direct assay; IEA electronic annotation

Genes annotated directly (1):
- RPE65 (retinoid isomerohydrolase RPE65): enables, EXP PMID:19805034; IDA PMID:19892706; EXP PMID:20100834; IBA; 1 more

GO term: all-trans-retinyl-ester hydrolase, 11-cis retinol forming activity
Catalysis of the reaction: H2O + all-trans-retinyl ester = 11-cis-retinol + fatty acid.
Identifier: GO:0052885
Parent terms: is a carboxylic ester hydrolase activity
